GBX2 (gastrulation brain homeobox 2)
Homo sapiens, ChEA3 tissue library, heart

Content: genes co-expressed with the factor in samples of this tissue

Co-expressed genes (300):
EIF4A1P10, EIF4A1P2, EEF1A1P16, EEF1A1P13, PKMP1, TUBBP6, EEF1A1P38, EEF1A1P8, EEF1A1P19, CUZD1, EEF1A1P12, RPL24P4, RPL4P4, EIF1AXP1, CTC-448F2.3, EEF1A1P36, RPL7AP6, EEF1A1P9, EEF1A1P22, RP11-69L16.5, RP11-778D9.4, EEF1A1P10, ACTG1P19, ABRACL, GAPDHP29,
GAPDHP44, EEF1A1P28, RALA, RP11-452G18.2, RPL3P9, FAM24B, EEF1A1P7, EEF1A1P14, RPS18P12, RP11-314A20.1, RP11-44N17.1, GAPDHP37, EIF4A1P4, DLX2, AC016739.2, CDX4, GAPDHP63, DBNDD1, RPSAP8, EEF1A1P5, CD9, RPS3AP6, EEF1A1P33, RP11-36C20.1, GAPDHP73,
RP11-51O6.1, GAL, RPSAP11, FGF4, CARD11, ETV4, SLC25A5P5, RPS3AP5, RP11-824M15.3, CTD-2192J16.15, EEF1A1P24, EEF1A1P17, CHGA, RP11-756P10.3, CAPG, RP11-183G22.1, STYK1, RP11-627K11.1, RPL5P29, RHEBP2, HNRNPA1P67, RP11-558O12.1, GAR1, RP11-170M17.2, GAPDHP65,
RPSAP45, TOX2, DLL3, RP11-92K2.2, NPM1P39, TBXT, RPL5P3, NPM1P46, AC009487.6, CAP1P2, MSGN1, RPS4XP13, HNRNPA1P21, WNT3A, RPL10L, HPDL, MYEOV, DNAJA1P3, TBX6, MIXL1, CER1, CLMB, SNAI1, EVX1, GS1-44D20.1,
TNS4, MYL6P5, RP11-367G18.2, RPSAP31, PYDC1, HNRNPA1P36, POTEJ, TNFSF18, RPS4XP2, RP4-775C13.1, RANP6, RPL3P7, RP11-104D3.2, RGS7, LA16C-3G11.7, RRP9, RP11-159H3.1, SPDYE17, RPL7P44, RP11-372E1.1, RPL17P43, RP11-439L8.2, HHIP, UNC5A, RPL5P8,
PPIAP11, SHISAL2B, FTH1P3, AC078899.1, CDC42P6, PPIAP6, DKK4, AC019097.7, HMX1, ARB2BP, SYT1, M1AP, INA, RP11-293I14.2, GAPDHP46, RP11-700P18.1, RPSAP76, RPL15P20, BBC3, ZIC2, C1orf94, NPM1P5, ACOT7, YWHABP2, CCDC137,
GRAMD4P7, RP1-40G4P.1, AC004837.3, NPM1P48, RP11-488L18.1, RP11-340I6.6, RPL3P3, PRELID1, NHLH1, RPL12P2, RP11-111F16.2, TMPRSS11E, SP5, SUMO2P1, RP11-134F2.8, RP11-512F24.1, PDE6G, AEN, FGF17, SLC35F2, SNCB, BAX, RP11-20O24.4, RP11-147K6.2, RPSAP55,
HNRNPA1P27, PPIAP31, TMEM132D, VPS35P1, NPM1P21, RPS27AP1, RPS26P47, RPLP0P6, RPL26P19, HNRNPA1P63, RPL21P28, HAUS6P3, FKBP1B, NUDT15, RPS23P8, HNRNPA1P42, MAGEB17, UBBP1, KRT8P18, RP3-417G15.1, XPOTP1, RPL17P33, HNRNPA1P10, SERBP1P1, GOLGA6L2,
RPL9P7, RPL4P3, RP11-84H6.1, RPSAP46, CYCSP45, THAP12P3, TUBB2B, ANXA2P2, RPL7P23, RP11-440K22.1, CTC-458A3.1, NTS, RP11-710M11.1, RPL5P9, AC083873.4, RP11-20I23.1, NPM1P9, RHEBL1, RPL29P11, ZNF355P, RP11-1134I14.2, RP11-356M20.1, PITPNM3, CTD-2063L20.1, HNRNPA3P10,
AP000281.1, SERINC2, HNRNPA1P25, TAGLN3, RP11-38C17.1, RP4-814D15.2, RP1-89D4.1, NFE2L3, SNRPEP6, DPEP3, RPS23P7, RP11-447H19.3, SETP4, TOP1MT, RP11-759L5.2, GRM4, RP11-57B24.1, EPHA1, RPL12P14, RPS3AP4, TUBB3, CDK5R1, RPL8P2, RP11-214N15.5, MESP2,
MMP10, AC020983.5, ATP1B3, NME1-NME2, RP4-612B15.2, RP11-543B16.2, DNAH5, TRIAP1, HSPD1P10, RPL21P120, ARHGAP40, RP11-977G19.10, APOOP5, NPM1P2, GS1-257G1.1, RP11-113C12.2, R3HDM2P1, CXADRP2, ZNF705G, SLC4A11, IL6STP1, EPHX4, SEMG1, DCUN1D5, RP11-85G20.1,
RPL3P10, RPL12P8, EEF1A1P3, L3MBTL3, PPIAP29, RP11-777J24.1, CBX3P1, CACYBPP2, PALM3, RP11-166J22.1, RP11-463O9.1, RP5-1053E7.3, BCL2L12, RP11-305B6.1, EIF4EP2, AADACL3, NUDT1, RP11-7D5.2, MEPE, VRTN, WNT8A, AC125238.2, UBE2SP2, STX1A, EEF1A1P6
